MP:0004796 increased anti-histone antibody level
Mus musculus, Enrichr library MGI Mammalian Phenotype 2017

Set type: genes associated with a phenotype

Genes (9):
C1qa, Cdkn1a, Dtx1, Fas, Gadd45a, Ikzf3, Ro60, Scarf1, Siae
